infantile hypercalcemia 2
Homo sapiens, Alliance of Genome Resources disease annotations

A hypercalcemia that has material basis in homozygous or compound heterozygous mutation in the SLC34A1 gene on chromosome 5q35.

Identifier: DOID:0061135
Synonyms: HCINF2; Hypercalcemia, Infantile, 2
Parent terms: is a autosomal recessive disease; is a inherited metabolic disorder; is a Infantile Hypercalcemia
Evidence codes: IAGP association of genotype and phenotype

Associated genes (1):
- SLC34A1 (solute carrier family 34 member 1): implicated, IAGP
